carina trachea
Mus musculus, Alliance of Genome Resources curated wild-type expression

Identifier: EMAPA:18407
Parent terms: part of trachea
Child terms with annotated genes: carina trachea mesenchyme (4); carina trachea epithelium (1)
Aspect: anatomical structure

Genes expressed here (2):
- Boc (BOC cell adhesion associated, oncogene regulated): (TS23, RNA in situ) PMID:11891987
- Shh (sonic hedgehog signaling molecule): (TS17, RNA in situ) PMID:7720571

Further genes annotated to more specific terms (4):
- Rarb (retinoic acid receptor, beta)
- Pdgfra (platelet derived growth factor receptor, alpha polypeptide)
- Edil3 (EGF-like repeats and discoidin I-like domains 3)
- Hoxb4 (homeobox B4)
